Organism: Homo sapiens
Source: Harmonizome dataset Klijn et al., Nat. Biotechnol., 2015 Cell Line Gene Expression Profiles
Set type: cell line
Association: gene-cell line associations by differential expression of gene across cell lines
Measurement: gene expression by RNA-seq

High expression (1629):
GUSBP1, CHIC2, KLC1, SLC13A3, IFT57, UBA6-DT, TRIM36, GSK3B, ATP9B, MCF2L2, PKIB, PIK3C3, CSTPP1, KCTD12, COX17, TXNL4A, CORO7-PAM16, STYK1, RBAKDN, CORO7, KLHDC3, ZNF428, NEBL, ALDH1B1, SLC67A2,
SRRM5, KALRN, MYO1H, ARID1B, GBE1, TMEM107, DHPS, DENND11, SHISAL2B, COQ7, RAB26, C1QL3, COL2A1, CD47, SGTA, UST, LNX1, USP5, HAUS1, GPRC5B, DYNC2LI1, KHDRBS3, MIR4749, PIANP, INPPL1,
REPS1, VAMP2, SBK1, CCP110, CCNT2-AS1, FYN, HSF2, HK2, ZNF653, ATP2A3, RNF40, DOP1A, TOPBP1, DEDD2, WEE2-AS1, ADCY5, LOC100507437, CBFA2T2, USP13, NR2F1, GRIP1, AGPAT4, RSPH4A, PRDX2, SLC35A5,
MINDY3, EXTL3, PLCB1, C17orf100, LIG1, TSPYL4, KCNH3, PTER, FANCL, CRTC1, FUZ, TIGD3, SP4, RELCH, PROSER1, CACNA1A, SLC29A1, GCDH, HAGH, SNX4, DTD1, CNIH2, PTOV1, WDR27, PRELID3A,
TNPO2, SLC18A2, TPD52, CD2BP2, TMTC4, DLX1, ZFYVE27, PKD1L3, MEIOB, PXYLP1, ZNF236, RUFY3, NARS2, ALCAM, ADCY10P1, CADPS2, CAMK2N2, ATP6V1G2, CAMK1D, LYSMD4, MIR2277, MCRS1, TPGS2, IMMP1L, PCMT1,
DYNLT1, DZIP3, ING4, SPAG17, TBCB, ZNF516, H1-10-AS1, FAM120B, KIDINS220, RNASEH2A, FXR1, GARIN5A, RMC1, APC, MAGOHB, RFX3, KLHL41, TRIR, ZIC2, PACS2, ACAT2, SNN, DMTN, STMN3, MRTFB,
ICA1, MAP1B, PTGR3, DLX2, MAP6D1, KMT5C, ROCK1, CHN2, EMC10, SAP130, LOC100653061, RPP38-DT, PHACTR1, TECTA, HMGCS1, SMPD4, CARHSP1, GBA2, ECT2, ROBO1, ZNF324, CLEC16A, CDIN1, GRIN2C, MED12L,
CHD6, ANK2, ARL5B, MTCL3, CTXN1, FAM171B, TRIM28, DRP2, USP27X, PIAS2, SMA4, GNG4, KAT6B, ZNF253, POLI, MRPS26, RNPS1, ZNF48, NSUN6, CTDP1, ZNF24, ABCA3, SMARCC2, ZNF611, USP11,
CCDC14, ACBD7, ZNF681, TPI1, FIZ1, FAM171A2, THNSL1, AGPAT5, MCM2, SMARCA4, APH1B, ARL6, LOC100129518, UPF1, CENPBD2P, HES6, ABHD13, BRSK1, MAST1, NCOA6, RBAK-RBAKDN, LRRC34, DDC, GPC2, TMEM151B,
STK32C, SNORD118, ZNF708, RAB6B, JAM3, ARMC5, KIF3B, UBALD1, PLPP6, GUSBP15, CASKIN1, LINC00526, GDI1, SERINC1, LOC100506596, MIB1, HOOK1, ID2, NAALADL1, MTURN, LOC100287015, PTMS, CYTH2, CACFD1, PPAT,
ENO2, GNRHR, CBX5, SYN1, CPEB3, BTBD9, XPR1, B9D2, PAQR3, TIMELESS, LOC100129361, ARMC8, PLK1, BDP1, DIPK2A, ARB2A, CASTOR3P, ABHD10, C2orf81, STX1B, CRNKL1, NAIP, FBXO5, RANBP17, TPM3P9,
MINAR1, DUSP8, TMEM150C, GPRASP2, FRY, SMAD4, STXBP5L, MEF2A, PTENP1, TOB1-AS1, NAPB, CLSTN3, LOC729088, SPAG16, DDA1, ARMCX5-GPRASP2, PFN2, SYP, CORIN, ARHGAP33, CXXC1, TAB2, FBXL15, CCSER2, IQCK,
SYT11, DYRK1B, CEP192, TFCP2L1, SPINDOC, CCNP, PTBP2, PPP5C, SCART1, WDR7, LOC646903, FRS3, GUSBP2, CDKN2D, C18orf54, CLIP3, PLEKHH2, MAP1S, NHS, ING1, ZKSCAN2, FAM89B, GPATCH2, PPFIA1, TMEM121B,
LRRC8B, SMAP1, CSRNP2, DPYSL2, MEA1, VWA5B2, ZNF638, SLC25A13, SKOR1, HECA, REEP1, TASOR2, DNAJC19, LOC220729, PHF10, ATP5F1A, PPP2R3B, IL23A, PEX5, E2F1, HNRNPUL1, FANCG, NCOA7, RN7SL2, SLC66A2,
LPAR2, NECAB3, MICAL2, ERCC3, PIPOX, DRC8, MRPL51, ACAA2, PMAIP1, CHD4, LIPE, CKB, SCNN1A, PPM1L, PPM1H, FIG4, SEC61A2, EMILIN3, FZD3, ZNF496, SMG9, POLR3A, UQCC6, ZNF512, PHOX2A,
TTC39C, RGP1, CNKSR3, H1-10, ZNF384, HIRIP3, MAPRE2, DYDC2, ATP6V0C, RPRD1A, RTN2, MED25, CALM1, RTL8A, MGRN1, HNRNPUL2, IFT122, SGTB, FBXL16, ENOPH1, MAPK8IP3, DYM, CCNF, TRAF3IP2-AS1, PGAP1,
KPNA5, LOC730183, TMEM181, FKBP1B, UBE2S, MIR4800, ATP13A3, FAM184A, FGFBP3, SEH1L, HMGA1P8, ASPRV1, GCH1, NYAP1, RFC4, ABCG5, PGAM2, ACVR1C, MXD4, MAP7D2, ZNF738, LRIG3, SMAD9, MSH2, MADD,
IDI2-AS1, WTAP, ZNF232, SERAC1, LINC00641, METTL4, XPO5, RAB3A, ZMYND10, CDIPT, HTT, KPNA1, ZNF473, MAPRE1, UBE2M, IRAK1BP1, MAPK8IP1, RUNDC3A, CAPN11, C18orf32, LOC81691, CFAP119, MAPT, GNRH2, DNAJC6,
UNC13B, LOC730098, TUBA1B, TCP10L, ILF3, CCDC30, PIMREG, KDM1B, DEAF1, PODXL2, DVL3, SEC11C, TCF4, SMC2, ABRACL, MCM6, STMP1, MLF2, FAM222A, CCDC154, ECT2L, HNRNPDL, GFOD3P, FHIP1B, RNF26,
TMOD2, SEPTIN3, RIMKLA, ZMYM3, U2AF2, PAQR4, HBS1L, DPF1, SENP2, DISC1, TMEM186, SH2B1, SAMD4B, CENPW, ZDHHC17, LARP4, PDE6B, RABGAP1L, WDR83, SLC2A12, ASTE1, PDRG1, GSK3A, MEGF11, MAGEF1,
IFT81, CHD7, CAMK2B, RTN3, KLHL9, SNRNP25, GAB2, FADS2, EEFSEC, EFHC1, CKAP5, PRPS2, MTX2, PCNA-AS1, PSD, RMI2, EPM2A, PREPL, ZBTB12, ALMS1, ANKRD53, SPHK2, TIMM17B, UBA6, PAN2,
PHTF1, TUBA1A, HMGCR, ONECUT2, TUBB2A, RAD23A, FHIT, BRF1, RNMT, SERGEF, TUBB2B, POLR3K, LSM14B, MAP3K4, BRME1, RAB3B, CREBBP, TP53BP2, LOC692247, PKD1, ESPL1, WASF1, POLA1, TRPC1, PRMT6,
GLIS2, KLHL13, DPP3, ZNF726, TBPL1, CHRD, DCAF15, RFX1, OPA1, TPX2, POU2F1, SPATA31H1, LSM4, MBD1, ID2-AS1, SLC25A36, PCED1A, MTMR7, TEDC2, CHMP1B, GRIN3A, ZNF324B, SNRPD1, POLR2B, DYNLT2,
ARHGEF26, CELSR3, PRH1-PRR4, LMNTD2, ZNF213, CEND1, MAP3K10, MIR4793, NECAP1, SEC61A1, PTOV1-AS1, CDC7, IDI1, ATG4D, KIF5A, ZNF672, IER3IP1, ANGPT2, TCF12, CABP7, TNKS, SPAST, LINC01431, ALMS1P1, POLR2I,
MMP11, HP11026, SCAMP1, ODAD3, LOC100507520, LRP4, MID1IP1, KLHL2, RAB17, USP22, PARP8, KDM3A, XPO6, HCFC1, ARL10, HSD17B6, ANO9, NABP2, C12orf57, UBE2K, CFAP43, RNF144A, ZNF91, TULP4, CCNT2,
SMC1A, CELF5, CCDC39, SHPRH, TCP1, RALGAPA2, SMARCD1, CCDC112, ABLIM2, HECTD4, FAAP100, RBFA, MSI1, FXR2, UNC13A, RAPGEF4, NAPG, PIDD1, NACAD, ZNF853, RIC8B, NCOA5, CDC5L, TSHZ1, PDE6G,
LRRC73, FBXO8, GALR2, BCORL1, RBBP8, EIF4EBP2, FAM168B, CMAS, PLEKHH3, RNF146, DNM3, CMTR1, LOC113230, MTSS1, FAM32A, ZFAND3, LARGE2, PCDHB10, JPH4, RAB3IP, LCMT1, MSMP, LRP4-AS1, FAM76B, TRMT11,
ABAT, ARF3, LARP4B, DHX36, ZBED5, THAP8, CS, LOC100130219, CPLX1, CYB5A, B4GALNT4, PRPH, LOC171391, ZNF440, OARD1, DHCR24, SOX12, MIAT, KLHL42, CAMSAP1, TBC1D4, FAM171A1, GPRIN1, CFAP61, CDKN2C,
ZFPM1, LCOR, LOC344967, NORAD, RTL6, ATL1, ARFGEF3, GREB1L, SAMD1, LOC100506207, STXBP5-AS1, C17orf75, CFL1, ZDHHC2, PAICS, SUV39H2, DPY30, RALY, SOS1, MARK3, TRAF7, RGS16, ATXN7L3B, ARHGAP21, ARL3,
LCORL, IPO5P1, HECTD2, TMEM14A, DCHS1, ZBTB18, WDR33, LGR4, EFR3B, HINT3, TLCD3B, KCNH2, C12orf75, MAU2, FDFT1, ZXDC, TMEFF1, WDR83OS, EBF4, STRN4, CARMIL3, TMEM132A, GDAP1, AKT3, KLHDC9,
SC5D, PIK3R2, TNFRSF11A, ZNF320, VPS26B, GFER, LOC554206, PCBP1-AS1, PEX39, DNASE1, GTPBP6, OBI1, LIG4, PRSS36, CCNJ, PHF8, DNAJA1, ALDH8A1, GPRASP1, DANCR, ZDHHC13, BTBD3, TADA2A, ZNF713, USP49,
PDPK1, FLJ22184, MFSD6, HCN3, TMEM169, SLIT1, DCLRE1A, MARCHF9, KDM7A, MAD2L2, TMEM106C, STX1A, MTA1, GASK1B, SPOPL, FAM131A, ANKRD65, RAP2A, DNAJC12, TESK1, LATS1, BCLAF1, NCAPD2, TTC41P, RTBDN,
TFAP4, SMAD2, SNHG33, ZBTB14, CSPG5, MOCS2, ZBTB45, DIP2C, BRSK2, LOC150776, TP53I11, SAYSD1, HNRNPL, BICDL1, ZBED11, PCNA, DLGAP3, CACNB3, LINC01816, ZNF205, IFT80, C2CD2L, LOC100507462, SYBU, MRPL18,
PRR19, ACMSD, TCF19, PLEKHB1, SRCAP, ATN1, TMPO-AS1, GDF1, EIF2B5, HS6ST1, C1RL-AS1, DCTN5, VPS35L, TRIM54, KLF12, HSPA14, TTC14, MED23, TRMT61A, CHRM4, SV2A, MAP2, DNALI1, ZDHHC23, IFT140,
NBEA, ATP6V0A1, SMPD5, PAFAH1B3, BORCS8, HDAC2, SCAF8, INCA1, POTEF, LINC00926, PLD6, MPC1, PCDHB14, HNRNPU, APC2, PPP2R5D, NPIPA1, ARMC6, PRKAR2B, KIF13B, AK9, NFYA, MIR4741, PPM1E, COX7A2,
MLLT11, EIF4G2, AKAP7, SLC36A4, ZNF764, ULK2, UNC79, SMYD3, PAFAH1B1, ELAPOR1, RETREG1, ZNF580, GNAZ, VTA1, UBE2E3, ADGRL1, APPL2, DNAJC14, RHOT2, SQLE, ERICH6, MYO7A, BORCS5, CRLF1, LOC100506127,
DRC3, FBXW9, CYFIP2, RC3H2, VPS37C, HNRNPD, ZWINT, MARCKSL1, AUTS2, RNF41, NONO, PCDHB9, CD101, GTF3C1, EIF1AX, TIGD7, HNRNPUL2-BSCL2, CILP2, ZNF395, ESCO1, RANBP2, COPS8, SFPQ, ITFG2, C1QL1,
CHML, PRR14, STXBP5, DLL3, ASPNAT, HDHD2, GIT1, PHF2, ADGRV1, TMPO, TBC1D24, PPP2R1A, GTPBP3, KIF28P, C9orf72, PHLPP1, CDK1, C2CD5, BAG5, GAPDH, PCNX2, LRRC49, BTAF1, CAVIN4, EID2,
C11orf71, DNAJC24, CDKAL1, PPFIA4, ELAPOR2, DDB1, MZT1, SFT2D3, DVL2, ZSWIM4, CLASP1, NDUFB11, CCDC87, MYEF2, NAT14, C2orf15, CLCN4, PRPF8, GRIK5, RRAGB, LINC00667, AIP, LOC100653247, ATP1A3, MLLT10,
ZNF480, LINC01963, SOCS2, BNIP3, ASXL1, ZNF33B, MAPK8IP2, DUSP22, TSNAX-DISC1, RNF138, TMEM63B, IKZF4, TMED10P1, TBC1D1, XPO7, NARF, MFSD11, ZNF444, RRM1, MRPS18A, CFAP298, TP73, YIPF3, RALGPS1, PNCK,
SAC3D1, SLC12A5, CEP63, MBTD1, NCAPG, AMOTL1, ACAD8, LINC01089, KIF2A, R3HDM1, SPTB, AKT1, RSBN1, KIAA1328, GEMIN8P4, RPL17-C18orf32, NEB, SOCS4, PCIF1, RHOBTB1, SCN8A, DCUN1D4, CEP44, C1orf21, ZSCAN30,
TEX9, LOC730101, YWHAE, B3GAT2, PLEKHJ1, ANKRD12, MYH7B, TMEM145, SMPD3, EML5, PLCXD2, SUGT1P3, GATAD2A, ZNF714, WDTC1, DIDO1, ASIP, RAP1GAP2, RPSA2, MEGF8, MTHFD2L, DMAC1, UNC5B, PGS1, RHBDL3,
SCG2, HINT2, RAVER1, CTIF, DTX2P1-UPK3BP1-PMS2P11, PGP, ANKRD13B, CCNI, LAPTM4B, MFHAS1, MRPL34, SEPSECS-DT, SLC68A1, LINC00235, MAML3, ARK2N, SUGP1, XRCC1, BRICD5, IFT38, ACRV1, PEX7, DDX11-AS1, ULBP1, POTEKP,
SCFD2, GTF2A1, DYRK2, LOC729162, CDK5R1, XRN2, ACLY, PANK1, MRPS34, STAU2, HERC2P10, ANO8, LOC145837, STAG3, SYMPK, KCTD10, C1QTNF3, LOC100127974, STAB1, VRK2, PNMA2, ATP6V1A, ME2, RAB4B, TAF3,
GTPBP2, KIF3A, LOC100130987, ACER2, MORN4, MIR4667, KIF22, MANSC1, NME9, SENP1, LOH12CR2, LOC100049716, GAREM2, ABHD3, RHBDD2, LTB4R2, RAET1K, TFEB, SLF1, THYN1, NCR3LG1, MTRF1L, DNMT3B, RECQL, CACHD1,
ARRB2, GAREM1, PTCHD3P1, CAMKMT, WDR5B, ZNF821, BSN, ERO1B, GOLGA2P7, MAPK15, SYTL3, UBE2R2, RGL3, NAP1L4, GPRASP3, TBCC, CDIP1, RAD21, B3GNT5, RCBTB1, CNBP, UBA2, RGS11, OTULINL, TIA1,
FLJ37201, BCAT2, TUG1, NUBP2, RHBDL1, SLC4A8, PAGR1, CCDC40, PHIP, ADAM22, SYNGR3, SCCPDH, SMKR1, NDUFV2, UBQLN2, DCUN1D2, FDX2, PSMB1, ZNF292, MIR3610, PCBP2, ELP4, RASD2, TTLL7, ATRX,
CCDC74A, SPOCK2, TMEM198, KIFC2, LOC642423, EXOC3L1, ZC3H6, CCDC34, ENY2, ZC2HC1A, AGTPBP1, RAD21-AS1, C1RL, ETNK1, OCRL, TLE5, KLC2, PRPF18, GSE1, KRI1, PARP6, DYNLRB1, GNRHR2, LRRC75A, CNOT3,
GNAS, LOC100287808, CARMIL1, DNM2, ARGLU1, CPT1C, MESP1, DMC1, ZNF532, KLHL26, CHRNA3, MAST4, KIF3C, TRAPPC1, DHFR2, FEN1, YEATS2, COPZ1, UBR2, ZNF100, EPC2, CERS1, FSD1L, FARSA, CEP162,
UBXN2B, SEZ6L2, MEX3A, BUB3, HSP90AB1, RCOR2, RDH12, TBC1D16, DPCD, SMIM26, KHK, TMEM51-AS1, TSR2, IGFBP2, USP2, MUC6, LOC100507373, LOC100288162, ZNF407, CAND2, ZNF579, ATAT1, ENO4, ARHGAP32, ROCK1P1,
ZNF646, BEND3P3, MNT, NSG1, DCTN3, LIPT2, CLUHP3, MAGED1, USP27X-DT, GNL1, ZC3HAV1L, CHRNB2, ACVR2B, MATCAP1, SESTD1, E2F6, ZNF205-AS1, MT1F, SHROOM3, NLGN2, CCAR2, POLE, CELF3, SRPRB, DDX5,
ASRGL1, TZMP1, SLC25A14, BICRAL, LNP1, ZNF10, B3GAT3, FAM47E, APBB2, PDXP, RPN1, PRKACB, PRAF2, ZNF446, ARID3B, LOC440300, CKAP2, MRPL14, TMEM240, ZNF599, HINFP, ZNF493, TBP, ACTL6A, MCPH1,
MYO15A, IL17RD, DLL4, DNAJC3-DT, PKD1P1, ZNF132, PBRM1, SCAPER, PTS, CD72, AAAS, ODAD1, TAS2R68P, CCNY, RASAL1, CEP76, LCA5, BEX3, LOC100128164, MRFAP1L1, PTPRN, ANK3, KIF9, CERK, ARHGAP39,
BCL7A, LOC100505549, PYROXD1, DMPK, TMEM74B, CRNDE, TAS2R14, GNG3, STAG1, INPP4A, SLC25A53, KCNQ1, BIVM, PCCA, IRF2BP1, HACE1, RPL23AP7, ATAD2, ANKRD39, SLC25A29, FBXW7, CD27, HEATR5B, CALM3, ELP2,
KDM5B, XRN1, RNF8, ZNF620, PAX6, CCDC28A, SRSF2, KDM6B, CCDC136, USP6NL, ZFP30, KCNH4, USP31, MLLT3, NICOL1, MSL2, PLCXD1, TAPT1, FYTTD1, CEP57, KIRREL3, STMN1, WDR54, NINL, RTL8B,
RUVBL1, LTK, FRYL, CASC2, ABHD8, FBXO25, BEND3, CNPY3, NAA60, PDK1, CCNE2, KANSL3, PGM2L1, ZNF8, MCF2L, CEP170, YPEL3, ERC1, WNT9A, NFATC1, SLC35B3, MSANTD3-TMEFF1, FBXO41, SERP1, TTL,
RPL23AP53, MGAT5B, SGF29, MIR4442, ZNF610, SUDS3, SLC27A5, NRXN2, MRFAP1, MTMR9LP, GPM6B, FAM216A, LOC100130027, KLHL24, APBB1, ICA1L, SNORA20, NMRAL1, HTATSF1, CTPS2, CNOT7, CENPV, FBXL14, HIC2, AMACR,
LOC100129917, SPATA17, SRRM3, C1QTNF3-AMACR, PIK3R4, TTI1, PRR12, SCAMP5, EPOR, LOC100293704, SNRPB, MPP1, LOC100093631, CIDEB, SUZ12P1, CBX3, WDR47, RTN4RL2, SERPINF1, ABCA17P, GAB3, SCML2, KLC4, ZNF85, TOP2A,
CHTF18, ARHGEF25, PKN1, ACRBP, RAB11FIP4, CRADD, ZNF506, ZNF787, CHRNA10, PARP1, TRIM44, ZNRF2P2, NCOA1, H3-3B, LINC01560, PRKACA, LOC645405, SPTBN2, DCBLD1, KBTBD8, ACTMAP, EFCAB12, C11orf16, ACTR1A, TUBA8,
MELTF-AS1, FAM184B, ZNF689, PDE4C, SARM1, LOC731605, COPE, DPY19L2P3, RCBTB2, ZNF565, FLJ13224, KIAA1549, ZNF407-AS1, RTKN2, HSPA1L, CC2D1A, FUBP1, SPSB3, CREBL2, SRCIN1, SLC4A11, TMEM143, NUF2, WASH2P, DCAF12,
NNT-AS1, RNF157-AS1, FIP1L1, TIMM21, PHF21A, SIGMAR1, PPP4R1, CACNB4, ESPN, WDR35, GPR137, SF3B5, FMC1, DCTPP1, SLC33A2, MAPRE3, LEPROTL1, NLRP1, ZNF250, ECSIT, RASL11B, DZANK1, FOCAD, MEAF6, ACVR1B,
SMG1P5, WRAP73, TET3, UBE2N, FUT1, GMEB2, NOL4L, SLC13A4, RFC3, AFDN, NKIRAS2, ARVCF, SMC3, PCCB, LRBA, TMEM151A, NTHL1, FBXO46, SEPTIN5, SPIN4, KBTBD2, ZNF608, GEMIN7, ATG13, RSPH3,
LOC93622, UBE2F, FOXK2, MED14, PREX1, GLIDR, SLC3A1, POLR2K, UBOX5, KLF13, PAM, PIAS3, PELI2, SCML1, HMGB2, TRIM9, IFT70A, DMTF1, SEPT5-GP1BB, PCGF3, POLR3F, KAT6A, AGO4, FABP5, MVB12B,
TOGARAM2, SLC39A6, TRA2B, RABL2A, B4GALNT3, DCAF16, PIK3R1, ACTR3C, COX8A, ANKRD13D, VGLL4, GFI1, TBC1D10B, CCDC71L, STK35, GRIN1, FAM168A, PTPN6, SSBP4, MPV17L2, ZNF439, PTTG1, PTPN18, LEMD3, PARD6G,
PITPNM1, FAXC, PLEKHG4B, CDK8, VAPA, YWHAG, TDG, LOC732360, EBP, JADE3, ZRANB1, LINC01521, KNTC1, CNTLN, SPAG8, LIAT1, TIPE1, UBN1, NT5DC2, ZNF664-FAM101A, ACTR1B, NEURL1, NARS1, PPP6R1, KIF26B,
FAM204A, CHCHD5, POLR1B, CNDP2

Low expression (9):
SNX2, CEP120, CSNK1G3, ZCCHC9, ABRAXAS1, H6PD, PPIL3, PDLIM5, USP40

Gene list: NCI-H146
Small cell lung cancer cell line. (BRENDA Tissue and Enzyme Source Ontology, BTO_0003024)
